Organism: Schizosaccharomyces pombe
Source: Gene Ontology annotations
Aspect: biological process
Evidence codes: IBA biological aspect of ancestor; IEA electronic annotation; IMP mutant phenotype

Genes annotated directly (8):
- bfr1 (plasma membrane brefeldin A efflux transporter Bfr1): involved in, IMP PMID:22840777; IEA
- caf5 (plasma membrane spermine family transmembrane transporter Caf5): involved in, IMP PMID:22840777; IBA
- mfs1 (MFS family transmembrane transporter Mfs1): involved in, IMP PMID:22840777; IBA
- pmd1 (leptomycin transmembrane transporter Pmd1): involved in, IMP PMID:1349418
- prt1 (transcription factor): involved in, IMP PMID:22840777
- SPOM_SPAC11D3.06 (MatE family transporter): involved in, IEA
- SPOM_SPAC323.07C (MatE family transporter): involved in, IEA
- SPOM_SPCC4B3.13 (MatE family transporter): involved in, IEA

GO term: xenobiotic detoxification by transmembrane export across the plasma membrane
A process that reduces or removes the toxicity of a xenobiotic by exporting it outside the cell.
Identifier: GO:1990961
Parent terms: is a xenobiotic export from cell; is a export across plasma membrane; part of detoxification
